# ventral posterior medial thalamic nucleus

Organism: Mus musculus
Source: Alliance of Genome Resources curated wild-type expression
Aspect: anatomical structure

Genes expressed here (32):
- Adam11 (a disintegrin and metallopeptidase domain 11): (TS28, RNA in situ) PMID:12088751
- Calb1 (calbindin 1): (TS28, immunohistochemistry) PMID:26183901
- Casp3 (caspase 3): (TS26, immunohistochemistry) PMID:22048155
- Cdh6 (cadherin 6): (TS26, RNA in situ) PMID:22371696
- Cntn2 (contactin 2): (TS28, immunohistochemistry) PMID:8089271
- Cntn6 (contactin 6): (TS28, RNA in situ) PMID:10717476; (TS27, RNA in situ) PMID:10717476
- Epha4 (Eph receptor A4): (TS27, immunohistochemistry) PMID:24036135; (TS27, knock-in reporter) PMID:24036135; 1 more
- Epha7 (Eph receptor A7): (TS27, immunohistochemistry) PMID:10640695
- Fras1 (Fraser extracellular matrix complex subunit 1): (TS28, RNA in situ) PMID:32333816
- Fstl1 (follistatin-like 1): (TS28, RNA in situ) PMID:19595790
- Hapln4 (hyaluronan and proteoglycan link protein 4): (TS28, RNA in situ) PMID:14550776; (TS28, immunohistochemistry) PMID:14550776
- Htr1a (5-hydroxytryptamine (serotonin) receptor 1A): (TS24, RNA in situ) PMID:16824687; (TS27, RNA in situ) PMID:16824687; 1 more
- Htr1b (5-hydroxytryptamine (serotonin) receptor 1B): (TS24, RNA in situ) PMID:16824687; (TS27, RNA in situ) PMID:16824687; 1 more
- Htr1d (5-hydroxytryptamine (serotonin) receptor 1D): (TS24, RNA in situ) PMID:16824687; (TS27, RNA in situ) PMID:16824687; 1 more
- Htr1f (5-hydroxytryptamine (serotonin) receptor 1F): (TS22, RNA in situ) PMID:16824687; (TS27, RNA in situ) PMID:16824687
- Lsamp (limbic system-associated membrane protein): (TS28, RNA in situ) PMID:34599206; (TS28, knock-in reporter) PMID:24633737
- Med1 (mediator complex subunit 1): (TS28, RNA in situ) PMID:12270043
- Negr1 (neuronal growth regulator 1): (TS28, RNA in situ) PMID:34599206
- Nexmif (neurite extension and migration factor): (TS28, RNA in situ) PMID:22531377
- Ntm (neurotrimin): (TS28, RNA in situ) PMID:34599206
- Prkcd (protein kinase C, delta): (TS28, RNA in situ) PMID:1477958
- Prmt8 (protein arginine N-methyltransferase 8): (TS28, RNA in situ) PMID:17512914
- Pvalb (parvalbumin): (TS28, immunohistochemistry) PMID:26183901
- Rbfox3 (RNA binding protein, fox-1 homolog (C. elegans) 3): (TS28, immunohistochemistry) PMID:14966198
- Rora (RAR-related orphan receptor alpha): (TS28, immunohistochemistry) PMID:14966198; (TS28, RNA in situ) PMID:14966198
- Rorb (RAR-related orphan receptor beta): (TS28, RNA in situ) PMID:14966198
- Slc17a6 (solute carrier family 17 (sodium-dependent inorganic phosphate cotransporter), member 6): (TS28, immunohistochemistry) PMID:29099309
- Slc18a2 (solute carrier family 18 (vesicular monoamine), member 2): (TS25, RNA in situ) PMID:11060242
- Slc1a2 (solute carrier family 1 (glial high affinity glutamate transporter), member 2): (TS28, RNA in situ) PMID:8601800
- Slc1a3 (solute carrier family 1 (glial high affinity glutamate transporter), member 3): (TS28, RNA in situ) PMID:8601800
- Slc29a4 (solute carrier family 29 (nucleoside transporters), member 4): (TS28, immunohistochemistry) PMID:17408864
- Sorcs3 (sortilin-related VPS10 domain containing receptor 3): (TS26, RNA in situ) PMID:24715575; (TS24, RNA in situ) PMID:24715575; 1 more

Identifier: EMAPA:35911
Parent terms: is a thalamic nucleus; part of ventral posterior thalamic group
